Organism: Mus musculus
Source: Rat Genome Database disease ontology annotations
Evidence codes: IAGP association of genotype and phenotype; IMP mutant phenotype; ISO sequence orthology

Genes annotated directly (1):
- Lig4: IAGP from MouseDO; IAGP PMID:19451691; IMP PMID:20133615; 4 more

Disease: DNA ligase IV deficiency
A combined T cell and B cell immunodeficiency that has material basis in a mutation in the LIG4 gene, a DNA ligase, encoding a protein essential for V(D)J recombination and DNA double-strand break (DSB) repair through nonhomologous end joining (NHEJ). Patients present with immunodeficiency and developmental and growth delay.
Identifier: DOID:0060021
Synonyms: DNA Ligase IV Syndrome; LIG4-related disorder; LIG4-related disorders; LIG4 Syndrome
Parent terms: is a autosomal recessive disease; is a combined T cell and B cell immunodeficiency; is a Growth Disorders; is a Craniofacial Abnormalities
